Organism: Homo sapiens
Source: DisGeNET, curated associations
Class: Congenital Abnormality

Associated genes (7):
- GLI3 (GLI family zinc finger 3): score 0.31; ORPHANET; 1 papers
- HOXD13 (homeobox D13): score 0.31; CTD; 0 papers
- JAG2 (jagged canonical Notch ligand 2): score 0.30; CTD; 1 papers
- LRP4 (LDL receptor related protein 4): score 0.30; CTD; 1 papers
- FZD4 (frizzled class receptor 4): score 0.30; CTD; 1 papers
- NEDD4L (NEDD4 like E3 ubiquitin protein ligase): score 0.30; CTD; 1 papers
- CIBAR1 (CBY1 interacting BAR domain containing 1): score 0.30; CTD; 1 papers

Disease: Polysyndactyly
UMLS: C0265553
